CENPBD1 (CENPB DNA-binding domain containing 1, pseudogene)
Homo sapiens, ChEA3 tissue library, hematopoietic

Content: genes co-expressed with the factor in samples of this tissue

Co-expressed genes (300):
CTD-2207L17.1, LIPI, RP11-558F24.2, BNIP3P33, BNIP3P24, CNN2P4, BNIP3P32, GSDME, ZNF45, MKRN2, BNIP3P15, BNIP3P19, HADH, ADCK5, BNIP3P8, LARP7P2, RPS3AP3, NAAA, PAXX, SAAL1, GFRA4, BNIP3P11, SEC14L1P1, ZNF622, PTOV1,
MRPL28, RP11-665C16.9, FIG4, AC115115.4, RP11-15E1.6, AGBL3, PABPC1L2A, EIF2S2P3, POP4, ANKRD26, TLR1, SCN5A, ABI3, EEF1A1P41, CAPG, RP11-81A1.3, USP22, XAGE5, PPIP5K2, CDKL3, CRIPTO3, RP11-730G20.2, PCDHA5, EBAG9, CLDN16,
AC007677.2, PRMT2IP, PRXL2A, LRRC37A11P, BHMT2, SLC25A45, LDHBP1, LRRC57, EAF2, CTD-2108O9.4, PRKRIP1, HLA-DRB3, ZFTA, SOX4, CLDN3, AC144530.1, KICS2, KIZ, RP11-473P24.2, BNIP3P42, UQCC2, A1BG, RP11-1348G14.1, LZTFL1, DUOX1,
RP11-325L12.3, RP11-651P23.2, FBXO9, PCDHGB4, CARS1, PPP6R3, GDA, RP11-601I15.1, CDH18, LDHAP5, RP11-463D19.2, BNIP3P20, COQ8B, POLR2F, RPL19P11, HLTF, CDH17, CCDC142, RP11-91A18.1, RP11-302F12.2, MTMR6, CLYBL, AS3MT, HSPA4L, FTLP6,
ATR, PDE4C, AC002069.5, GALR1, HMGN1P10, FBXO48, YWHAQP5, VWC2L, SAXO5, C2orf92, CTD-2008P7.5, RP11-12D5.4, RP11-775A1.2, RP11-467N20.11, AJ239321.3, ADCY1, TBC1D3P6, UBQLN4P2, IQCF5, UNC93B8, RPSAP68, AC013269.5, RP11-350E12.6, RP11-355O1.7, CTD-2613O8.1,
AC016831.3, UGT8, ANKRD60, RP11-124D2.1, CTD-2651B20.4, RP11-96K14.1, RP11-83M16.4, ZNF90P2, CELA1, RP4-631H13.5, LRRC74B, TIPE3, USHBP1, RP11-6F2.3, RP11-726G23.6, ESYT3, OR52E8, LPXN, OR5A1, EP400P1, OR4A44P, RP11-486M3.3, GRM1, SLC39A5, LLNLF-187D8.1,
KCNJ11, DRC7, IFITM5, GPR42, RAMACL, AKR7L, C16orf95, IREB2, ZSCAN4, FDPSP5, EIF4EBP2, ALOX15, LINC03042, VTA1, SLC12A2, ACTR3C, RP11-844P9.4, PYCR3, ZNF785, OR5G4P, MAPRE2, MOCS3, CA5AP1, EXOC6B, SLC17A7,
LDHAP3, OTUB1, CPT1C, ZNF487, POPDC1, IGSF9, RP11-60C6.8, SUZ12P1, CHRNA2, FDPSP8, SLC29A4, CUTA, HDAC1P2, AC156455.2, MAP3K13, CYP3A43, PANO1, AC009245.3, AL353898.1, CTRC, ATP6V0D2, CX3CL1, C10orf67, CATIP, ADGRF1,
MYL12BP3, NPY4R, HOXB13, RP1-199H16.6, ALPP, DHPS, PAAF1, MYO15A, SCYL3, GTF2IRD1, RPL17P26, NDRG2, BMS1P2, AC021876.4, POLR2K, CFAP251, RPL30P11, C8orf34, PDE1B, RPS11P7, SEC14L5, RP11-597G23.1, PPHLN1, EMC3-AS1, CTNNA2,
CLBA1, MOCOS, RP11-221H10.2, PRR27, SKA2, RP11-157F20.1, CEACAM22P, RP11-382M14.1, HERC2P5, AC023274.4, SLC28A2, RP11-382D8.5, NPFFR1, CTC-543D15.1, RP11-69L16.3, HERC2P8, GIPR, MANSC1, RPS3AP5, RPS3AP6, OR52J3, ABCF2, BPNT1, SOWAHD, ZBTB46,
AC012454.4, KCNJ6, OTX1, CA5A, KLHL35, PEBP1, HCAR1, RP11-255H23.2, NPM1P34, BCL2L15, KCTD19, GRTP1, MGC2752, RCBTB2P1, PPP1R13L, PROSER3, AC144838.3, ZNF527, CHST5, CHST6, MEOX2, CYP2B7P, LRMDA, SSTR2, MARVELD3,
FDPS, APOC1P1, REEP2, NPHP1, ATP6AP1L, PLPP2, ACLY, TCF23, DMWD, GPR157, ZNF774, LGSN, HGSNAT, MTND4P30, CACNA1G, GJC1, PRKN, BNIP3P28, DCAF17, KLHL26, OTUD7B, SLC1A6, UGGT1, GLB1L2, GFRAL
